TFDP2 human tf ARCHS4 coexpression
Homo sapiens, Enrichr library ARCHS4 TFs Coexp

Set type: genes whose expression correlates most with the named gene across public RNA-seq samples
Resource: http://amp.pharm.mssm.edu/archs4

Genes (299):
KRT18P27, MOGAT3, CNKSR3, ORC4, LYRM1, ZNF148, RP11-153I24.5, ZC3H8, CHST12, ZNF414, METTL2B, TCF7, MSI2, FAM124A, HTATSF1P1, APOOL, ZNF8, MAPDA, AQP12A, SDHCP2, AVL9, RP5-1000K24.2, TMEM266, CA5A, COG7,
OR7E94P, HINFP, CEP43, C4orf36, GFPT1, CCT6B, C2CD3, KLHL23, ZNF554, TMEM213, GEMIN6, ZBTB8B, AC074019.2, ZNF728, ZC3H18, PHIP, RAG2, KPNA5, GTF2H5, IFT22, AC007919.19, BMPR1B, MDM4, CPEB1, RP11-229P13.2,
PITPNM2, ARIH1, NABP1, PKD1L2, RPGRIP1, RP11-586D19.1, RP1-296G17.3, PCDHA5, SHOX, ZNF507, SMIM8, CPNE4, CCNI2, EEF1A1P3, CHRNA7, SPECC1, TRAV1-1, MPLKIP, ERCC4, ANOS2P, PRR11, HSPA4, MKI67, ARID1A, RP11-362F19.2,
FOXP1, ZBTB25, PGBD4, TLCD2, ONECUT3, NOL9, AC006987.6, TRIML2, RP11-339B9.1, OAZ3, ZNF273, ZNF382, MTFMT, RP11-617J18.1, DHODH, GLB1L3, ZNF26, ZNF506, ATOH7, S100PBP, RP11-710M11.1, DAND5, CCDC177, PCDHA9, RP11-628J14.1,
ZNF788P, AGGF1P8, RP11-334E6.2, ZNF519, NCR1, CCR9, TTC28, RP11-115C21.4, BPNT1, RPL32P3, RSKR, RGS12, KB-1980E6.2, MPV17L, POLR2J3, NOTCH1, ADAMTSL3, RP13-130D24.1, ZNF157, HNRNPA1P54, ZNF714, FRMPD1, Z97634.3, CENPK, LRIG2,
ORC6, LEF1, TATDN1P1, PCDHGA6, ZNF891, FBXL20, ADAMTS17, RP11-24B13.2, NME9, USP8, ZNF549, PLEKHG1, KCNG4, ADGRD2, CTD-2299E8.1, LMOD3, CMB9-22P13.1, NCOR1, TMEM95, TRBV6-6, AC073065.3, RP11-179A10.2, SCLY, RP3-347M6.2, RAB43P1,
ZNF100, CD1B, SFT2D2, KRTAP9-6, TRAV9-2, TMEM145, NTNG1, ST3GAL2, TMSB15A, ZNF445, TTPAL, RP11-366M4.17, GTF2IP13, TSSC2, PROSER3, KB-1027C11.4, OPA3, CNTLN, KIF18B, AC005752.10, ZNF490, MRPS17P1, CTD-2521M24.4, OPHN1, CEP41,
PCLAF, NUCLEOLINP1, KCTD19, RP11-292B8.2, VN1R78P, SOX2, HYKK, SPACA6, SLC35E3, ZNF283, TSLIG3C, CDK6, ABBA01000934.1, RPS10P18, MEMO1, ARL10, ATAD2B, AFG2A, ZBTB8A, FZD3, EFCAB11, RFC3, RPS6KA5, GPM6A, CHCHD4P5,
YIPF4, ZGRF1, RP11-358L22.2, SLC9A4, ASPA, RPP14, ARHGEF26, MTERF1, TOP3A, KLHL14, E2F2, NUGGC, RP2, KMT2A, PCDHB1, AC008132.13, PEX26, RP11-10O17.1, SLC44A5, TMEM212, CSPG4P11, RP11-2I17.1, CACNA1A, WTIP, ZNF814,
SCN10A, FAM107A, TPR, ABRAXAS1, KAT7, USP49, PLD5, SUZ12P1, NRDE2, KRTAP9-7, FAM221A, SIX3, LYRM4, RHD, RP11-111M22.2, ZNF793, RP11-325O24.2, PDCL3P6, RILPL1, CTB-167G5.6, RP11-354K4.1, RP1-34L19.1, RPL21P127, ZNF738, CHST5,
ZNF665, RP11-290O12.1, AP1M1, TRIM72, RPL21P116, KCNJ15, ARMC10, ME2, KLLN, ZNF99, PCDHA4, ZNF70, HMGN1P24, MAPKAPK5, HMGB1P39, BNIP3P28, RCN2, NOVA2, SCAND2P, HADHAP1, METTL21A, ZNF844, PCDHA3, SPRYD4, SPC25,
DDI2, MTHFD2P1, COA8, ZNF562, MMS22L, KRT8P37, RP11-346I3.2, RP11-694O4.1, H4C15, CNTNAP3P1, ZNF674, SRGAP3, FBXO48, ZNF431, MARCKSL1P2, SCAI, ZNG1C, NPFFR1, MLLT3, WIPF3, PHC3, RP11-484L7.2, MACC1, VIPR2
